Organism: Homo sapiens
Source: Enrichr library MAGMA Drugs and Diseases
Set type: genes mapped to variants associated with a trait
Resource: https://github.com/nybell/drugsets/tree/main/DATA/GENESETS

Genes (47):
- GNA11 (G protein subunit alpha 11)
- PAX8 (paired box 8)
- NFE2L2 (NFE2 like bZIP transcription factor 2)
- TUBA3E (tubulin alpha 3e)
- TUBB4A (tubulin beta 4A class IVa)
- TUBB6 (tubulin beta 6 class V)
- TUBB (tubulin beta class I)
- TUBB8 (tubulin beta 8 class VIII)
- CHD4 (chromodomain helicase DNA binding protein 4)
- HDAC11 (histone deacetylase 11)
- TUBA3C (tubulin alpha 3c)
- TUBA1C (tubulin alpha 1c)
- GMNN (geminin DNA replication inhibitor)
- NR0B1 (nuclear receptor subfamily 0 group B member 1)
- HDAC2 (histone deacetylase 2)
- SMARCB1 (SWI/SNF related BAF chromatin remodeling complex subunit B1)
- TP53 (tumor protein p53)
- TUBA3D (tubulin alpha 3d)
- TUBA4A (tubulin alpha 4a)
- HDAC8 (histone deacetylase 8)
- MYD88 (MYD88 innate immune signal transduction adaptor)
- HDAC4 (histone deacetylase 4)
- FBXW7 (F-box and WD repeat domain containing 7)
- BAP1 (BRCA1 associated deubiquitinase 1)
- MYC (MYC proto-oncogene, bHLH transcription factor)
- TUBB3 (tubulin beta 3 class III)
- NPM1 (nucleophosmin 1)
- EZH2 (enhancer of zeste 2 polycomb repressive complex 2 subunit)
- TUBA1B (tubulin alpha 1b)
- TUBB4B (tubulin beta 4B class IVb)
- TUBB2A (tubulin beta 2A class IIa)
- TUBB2B (tubulin beta 2B class IIb)
- HDAC6 (histone deacetylase 6)
- HDAC1 (histone deacetylase 1)
- PTEN (phosphatase and tensin homolog)
- TUBA1A (tubulin alpha 1a)
- TUBB1 (tubulin beta 1 class VI)
- RB1 (RB transcriptional corepressor 1)
- ACE (angiotensin I converting enzyme)
- HDAC10 (histone deacetylase 10)
- CFTR (CF transmembrane conductance regulator)
- BRAF (B-Raf proto-oncogene, serine/threonine kinase)
- HDAC5 (histone deacetylase 5)
- HDAC9 (histone deacetylase 9)
- HDAC7 (histone deacetylase 7)
- HDAC3 (histone deacetylase 3)
- BIRC5 (baculoviral IAP repeat containing 5)

Gene list: Vorinostat
